# TPCN1

Organism: Homo sapiens
Source: Harmonizome dataset Pathway Commons Protein-Protein Interactions
Set type: interacting protein
Association: protein-protein associations from low-throughput or high-throughput protein-protein interaction data
Measurement: association by data aggregation

two pore segment channel 1. Voltage-gated Ca(2+) and Na+ channels have 4 homologous domains, each containing 6 transmembrane segments, S1 to S6. TPCN1 is similar to these channels, but it has only 2 domains containing S1 to S6 (Ishibashi et al., 2000 [PubMed 10753632]).[supplied by OMIM, Mar 2008] (NCBI Entrez Gene Database, 53373)

Genes (102):
ACTA2, ACTG2, ACTN2, ACTN3, AKAP9, CALD1, CALM1, CAMK2A, CAMK2B, CAMK2D, CAMK2G, CNGA1, CNGB1, CPLX1, DES, DLG4, DMD, GRIN1, GRIN2A, GRIN2B, GRIN2C, GRIN2D, HAX1, HNF4A, ITGA1,
ITGB5, LMOD1, MTOR, MYBPC1, MYBPC2, MYBPC3, MYH11, MYH3, MYH6, MYH8, MYL1, MYL12B, MYL2, MYL3, MYL4, MYL6, MYL6B, MYL9, NEB, NEFL, NFATC1, NFATC2, NFATC3, PLA2G4A, PPFIA1,
PPFIA2, PPFIA3, PPFIA4, PPP3CA, PPP3CB, PPP3R1, PRKCA, PRKCB, PRKCD, PRKCZ, PXN, PYGB, PYGL, PYGM, RAB3A, RASGRF1, RASGRF2, RASGRP1, RASGRP2, RASGRP4, RHO, RIMS1, SLC17A7, SNAP25, SORBS1,
SORBS3, STX1A, STXBP1, SYT1, SYT5, TCAP, TLN1, TMOD1, TNNC1, TNNC2, TNNI1, TNNI2, TNNI3, TNNT1, TNNT2, TNNT3, TPCN2, TPM1, TPM2, TPM3, TPM4, TSPOAP1, TTN, UNC13B, VAMP2,
VCL, VIM

Link: http://www.ncbi.nlm.nih.gov/gene/53373
